Disease: developmental and epileptic encephalopathy 31B
Species: Mus musculus
Database: Alliance of Genome Resources disease annotations
Description: A developmental and epileptic encephalopathy characterized by early-onset epilepsy, generalized muscular hypotonia, visual impairment, and severe neurodevelopmental delay that has material basis in homozygous mutation in the DNM1 gene on chromosome 9q34.
Identifier: DOID:0070376
Synonyms: DEE31B; developmental and epileptic encephalopathy 31B, autosomal recessive
Parent terms: is a autosomal recessive disease; is a developmental and epileptic encephalopathy
Evidence codes: IEA electronic annotation

Associated genes (1):
- Dnm1 (dynamin 1): implicated via orthology, IEA based on DNM1 (Hsa)
